Organism: Schizosaccharomyces pombe
Source: PomBase single-locus phenotype annotations

Genes whose perturbation gives this phenotype (1):
- rho1 (Rho family GTPase Rho1): rho1+ (wild_type, Knockdown, microscopy) PMID:19189958

Phenotype: cell lysis during mitotic interphase
An inviable phenotype in which a cell lyses during mitotic interphase, i.e. the plasma membrane ruptures and cytoplasm is lost. Note that in fission yeast cell lysis, the integrity of the cell wall is also compromised.
Identifier: FYPO:0007903
Synonyms: vegetative cell lysis during interphase
Parent terms: is a vegetative cell lysis
